positive regulation of NK T cell proliferation
Mus musculus, Gene Ontology annotations

Any process that activates or increases the frequency, rate or extent of natural killer T cell proliferation.

Identifier: GO:0051142
Synonyms: positive regulation of natural killer T cell proliferation; positive regulation of natural T cell proliferation; positive regulation of NK T lymphocyte proliferation; positive regulation of NK T-cell proliferation; positive regulation of NK T-lymphocyte proliferation; positive regulation of NKT cell proliferation
Parent terms: is a positive regulation of alpha-beta T cell proliferation; is a positive regulation of NK T cell activation; is a regulation of NK T cell proliferation
Regulates: positively regulates NK T cell proliferation
Aspect: biological process
Evidence codes: IEA electronic annotation; ISO sequence orthology; ISS sequence or structural similarity; NAS non-traceable author statement

Genes annotated directly (9):
- Il12a (interleukin 12a): involved in, ISO
- Il12b (interleukin 12b): involved in, IEA; ISO
- Il12rb1 (interleukin 12 receptor, beta 1): involved in, ISO
- Il12rb2 (interleukin 12 receptor, beta 2): involved in, ISO
- Il18 (interleukin 18): involved in, IEA; ISO
- Il23a (interleukin 23, alpha subunit p19): involved in, IEA; ISO
- Jak2 (Janus kinase 2): involved in, NAS PMID:19088061; ISO
- Rasal3 (RAS protein activator like 3): involved in, ISS; IEA; ISO
- Tyk2 (tyrosine kinase 2): involved in, NAS PMID:19088061; ISO

Complexes and other annotated entities (1):
- Interleukin-23-receptor complex: involved in, NAS PMID:19088061
